# ventral funiculus

Organism: Danio rerio
Source: Alliance of Genome Resources curated wild-type expression
Aspect: zebrafish anatomy

Genes expressed here (5):
- abhd12 (abhydrolase domain containing 12, lysophospholipase): (Adult, RNA in situ) PMID:27890673
- cdh6 (cadherin 6): (Adult, RNA in situ) PMID:25612302
- mpz (myelin protein zero): (Larval:Days 21-29, immunohistochemistry) PMID:21452240
- pcdh17 (protocadherin 17): (Adult, RNA in situ) PMID:25612302
- pcdh19 (protocadherin 19): (Adult, RNA in situ) PMID:25612302

Identifier: ZFA:0000605
Synonyms: ventral funiculi
Parent terms: is a anatomical entity; is a multi-tissue structure; part of spinal cord
